microRNA set: HOXB13
Species: Homo sapiens
Database: miEAA, miRTarBase mature

microRNAs (19):
hsa-miR-1321, hsa-miR-149-3p, hsa-miR-193b-5p, hsa-miR-299-5p, hsa-miR-375-3p, hsa-miR-4285, hsa-miR-4510, hsa-miR-4671-5p, hsa-miR-4728-5p, hsa-miR-4739, hsa-miR-4756-5p, hsa-miR-6127, hsa-miR-6129, hsa-miR-6130, hsa-miR-6133, hsa-miR-629-5p, hsa-miR-6732-5p, hsa-miR-6785-5p, hsa-miR-6883-5p
